proteasome core complex alpha-subunit complex
Homo sapiens, miEAA, miRPathDB GO Cellular component mature

microRNAs (1):
hsa-miR-100-5p
